# Gastrointestinal Diseases

Organism: Homo sapiens
Source: Enrichr library GeDiPNet 2023
Set type: genes associated with a disease
Resource: http://gedipnet.bicnirrh.res.in/

Genes (16):
ABCC2, ALDH1A2, BARX1, CCK, CHD8, CRTC1, CSF3, EDN1, GAST, KEAP1, LRRC8D, MTHFR, MTR, MYLK, NFE2L2, POMC
